GO term: N-acetylglucosamine catabolic process
Species: Candida albicans SC5314
Database: Gene Ontology annotations
Description: The chemical reactions and pathways resulting in the breakdown of N-acetylglucosamine. The D isomer is a common structural unit of glycoproteins in plants, bacteria and animals; it is often the terminal sugar of an oligosaccharide group of a glycoprotein.
Identifier: GO:0006046
Synonyms: N-acetylglucosamine breakdown; N-acetylglucosamine catabolism; N-acetylglucosamine degradation
Parent terms: is a N-acetylglucosamine metabolic process; is a glucosamine-containing compound catabolic process
Aspect: biological process
Evidence codes: IBA biological aspect of ancestor; IDA direct assay; IEP expression pattern; IGI genetic interaction; IMP mutant phenotype; ISS sequence or structural similarity

Genes annotated directly (3):
- DAC1 (Dac1p): acts upstream of or within, IEP PMID:11114181; IEP PMID:11298769; IMP PMID:11298769; IGI with CGD:CAL0005368, CGD:CAL0005371, CGD:CAL0005372 PMID:11705974; 1 more | involved in, IBA
- HXK1 (hexokinase 1): acts upstream of or within, IEP PMID:11114181; IEP PMID:11298769; IGI with CGD:CAL0005371, CGD:CAL0005368, CGD:CAL0005372 PMID:11705974; IMP PMID:11298769; 3 more
- NAG1 (Nag1p): acts upstream of or within, IEP PMID:11114181; IEP PMID:11298769; IDA PMID:7683645; IMP PMID:11298769; 2 more | involved in, IBA
